# GO0009880 embryonic pattern specification

Organism: Homo sapiens
Source: miEAA, miRWalk GO mature

microRNAs (48):
- hsa-miR-124-3p
- hsa-miR-335-5p
- hsa-miR-215-5p
- hsa-miR-92a-3p
- hsa-miR-193b-3p
- hsa-miR-103a-3p
- hsa-miR-628-3p
- hsa-let-7e
- hsa-miR-30a-5p
- hsa-miR-19b-1-5p
- hsa-miR-302d-3p
- hsa-miR-130a-3p
- hsa-miR-92b-3p
- hsa-mir-31
- hsa-miR-15a-5p
- hsa-miR-30b-5p
- hsa-miR-19a-3p
- hsa-miR-18a-5p
- hsa-miR-122-5p
- hsa-miR-204-5p
- hsa-miR-132-3p
- hsa-miR-128-3p
- hsa-miR-17-5p
- hsa-miR-155-5p
- hsa-miR-125b-5p
- hsa-miR-320b
- hsa-miR-30d-5p
- hsa-miR-200a-3p
- hsa-miR-1301-3p
- hsa-miR-7-5p
- hsa-miR-940
- hsa-miR-181a-5p
- hsa-miR-192-5p
- hsa-miR-186-5p
- hsa-miR-30c-5p
- hsa-miR-31-5p
- hsa-miR-1-3p
- hsa-miR-34a-5p
- hsa-miR-590-3p
- hsa-miR-505-5p
- hsa-miR-26a-5p
- hsa-miR-221-3p
- hsa-miR-146a-5p
- hsa-let-7e-5p
- hsa-miR-16-5p
- hsa-miR-149-5p
- hsa-miR-320a-3p
- hsa-miR-372-3p
